# positive regulation of synapse assembly (GO:0051965)

Organism: Mus musculus
Source: miEAA, GO Annotations indirect mature

microRNAs (153):
mmu-miR-17-5p, mmu-miR-590-3p, mmu-miR-466m-5p, mmu-miR-3074-5p, mmu-miR-218-5p, mmu-miR-546, mmu-miR-466c-3p, mmu-miR-762, mmu-miR-103-3p, mmu-miR-5098, mmu-miR-669n, mmu-miR-691, mmu-miR-3073a-3p, mmu-miR-5101, mmu-miR-466g, mmu-miR-211-5p, mmu-miR-3093-5p, mmu-miR-137-3p, mmu-miR-125b-2-3p, mmu-miR-3085-3p, mmu-miR-326-3p, mmu-miR-452-5p, mmu-miR-466i-3p, mmu-miR-344e-3p, mmu-miR-669l-5p,
mmu-miR-467g, mmu-miR-19b-3p, mmu-miR-1187, mmu-miR-466n-5p, mmu-miR-292a-5p, mmu-miR-134-5p, mmu-miR-15a-5p, mmu-miR-3089-5p, mmu-miR-3113-5p, mmu-miR-362-3p, mmu-miR-7026-3p, mmu-miR-136-5p, mmu-miR-744-5p, mmu-miR-290a-5p, mmu-miR-741-3p, mmu-miR-466d-3p, mmu-miR-466e-3p, mmu-miR-374b-5p, mmu-miR-297b-5p, mmu-miR-30d-5p, mmu-miR-466h-5p, mmu-miR-204-5p, mmu-miR-369-3p, mmu-miR-760-3p, mmu-miR-10a-5p,
mmu-miR-330-5p, mmu-miR-344d-3p, mmu-miR-185-5p, mmu-miR-541-5p, mmu-miR-3095-5p, mmu-miR-543-3p, mmu-miR-466b-3p, mmu-miR-500-3p, mmu-miR-501-3p, mmu-miR-539-3p, mmu-miR-30a-5p, mmu-miR-377-3p, mmu-miR-1950, mmu-miR-466d-5p, mmu-miR-495-3p, mmu-miR-466k, mmu-miR-1b-5p, mmu-miR-26a-5p, mmu-miR-466o-3p, mmu-miR-9-5p, mmu-miR-329-3p, mmu-miR-3082-3p, mmu-miR-223-3p, mmu-miR-34b-5p, mmu-miR-3063-3p,
mmu-miR-466i-5p, mmu-miR-325-3p, mmu-miR-451a, mmu-miR-7b-5p, mmu-miR-466f-3p, mmu-miR-3065-5p, mmu-miR-466a-5p, mmu-miR-669p-5p, mmu-miR-3064-5p, mmu-miR-511-3p, mmu-miR-467f, mmu-miR-3082-5p, mmu-miR-466l-5p, mmu-miR-208a-5p, mmu-miR-669m-3p, mmu-miR-7008-3p, mmu-miR-1a-3p, mmu-miR-466j, mmu-miR-466l-3p, mmu-miR-1195, mmu-miR-466m-3p, mmu-miR-466e-5p, mmu-miR-466q, mmu-miR-297a-5p, mmu-let-7b-5p,
mmu-miR-297b-3p, mmu-miR-653-5p, mmu-miR-669f-3p, mmu-miR-362-5p, mmu-miR-129-5p, mmu-miR-335-3p, mmu-miR-669h-3p, mmu-miR-124-5p, mmu-miR-669k-3p, mmu-miR-190a-5p, mmu-miR-882, mmu-miR-149-5p, mmu-miR-30e-5p, mmu-miR-6902-3p, mmu-miR-804, mmu-miR-5135, mmu-miR-669c-3p, mmu-miR-343, mmu-miR-3473c, mmu-miR-340-5p, mmu-miR-24-3p, mmu-miR-669a-5p, mmu-miR-381-3p, mmu-miR-669f-5p, mmu-miR-1192,
mmu-miR-466p-3p, mmu-miR-466p-5p, mmu-miR-466n-3p, mmu-miR-466a-3p, mmu-miR-669i, mmu-miR-675-3p, mmu-miR-10b-5p, mmu-miR-669m-5p, mmu-miR-448-3p, mmu-miR-181a-5p, mmu-miR-758-3p, mmu-miR-339-5p, mmu-miR-425-5p, mmu-miR-324-3p, mmu-miR-124-3p, mmu-miR-592-5p, mmu-miR-669j, mmu-miR-873a-5p, mmu-miR-3473a, mmu-miR-3086-3p, mmu-let-7d-5p, mmu-miR-452-3p, mmu-miR-297c-5p, mmu-miR-706, mmu-miR-206-3p,
mmu-miR-301b-3p, mmu-miR-410-3p, mmu-miR-669b-5p
